Organism: Homo sapiens
Source: miEAA, GO Annotations indirect mature

microRNAs (469):
hsa-miR-192-5p, hsa-miR-3664-3p, hsa-miR-6516-5p, hsa-miR-504-5p, hsa-miR-6766-5p, hsa-miR-30d-3p, hsa-miR-429, hsa-miR-381-3p, hsa-miR-576-5p, hsa-miR-1468-3p, hsa-miR-208a-5p, hsa-miR-4267, hsa-miR-5195-3p, hsa-miR-548ay-5p, hsa-let-7d-5p, hsa-miR-548aj-5p, hsa-miR-10a-5p, hsa-miR-6745, hsa-miR-4441, hsa-miR-362-3p, hsa-miR-888-3p, hsa-miR-629-3p, hsa-miR-92b-3p, hsa-miR-5010-3p, hsa-miR-526b-3p,
hsa-miR-107, hsa-miR-6754-5p, hsa-miR-15a-5p, hsa-miR-144-3p, hsa-miR-542-3p, hsa-miR-8485, hsa-miR-505-3p, hsa-miR-4263, hsa-miR-4688, hsa-miR-6883-5p, hsa-let-7i-5p, hsa-miR-124-3p, hsa-miR-6743-5p, hsa-miR-7161-3p, hsa-miR-4257, hsa-miR-493-3p, hsa-miR-132-3p, hsa-miR-548aq-5p, hsa-miR-4425, hsa-miR-7977, hsa-miR-2278, hsa-miR-548aa, hsa-miR-410-3p, hsa-miR-4666a-3p, hsa-miR-152-3p,
hsa-miR-1270, hsa-miR-3150b-3p, hsa-miR-211-5p, hsa-miR-520a-3p, hsa-miR-130a-3p, hsa-miR-548ar-5p, hsa-miR-6758-5p, hsa-miR-4728-5p, hsa-miR-3646, hsa-miR-519d-3p, hsa-miR-4711-3p, hsa-miR-4768-5p, hsa-miR-8073, hsa-miR-6824-5p, hsa-miR-186-5p, hsa-miR-6818-5p, hsa-miR-138-1-3p, hsa-miR-6789-5p, hsa-miR-7-5p, hsa-miR-8062, hsa-miR-2117, hsa-miR-30e-3p, hsa-miR-92a-3p, hsa-miR-548h-5p, hsa-miR-98-5p,
hsa-miR-6838-5p, hsa-miR-4276, hsa-miR-301b-3p, hsa-miR-98-3p, hsa-miR-7853-5p, hsa-miR-302e, hsa-miR-7106-5p, hsa-miR-6722-3p, hsa-miR-16-1-3p, hsa-miR-3924, hsa-miR-4760-5p, hsa-miR-6090, hsa-miR-4784, hsa-miR-4538, hsa-miR-125b-5p, hsa-miR-520g-3p, hsa-miR-130b-5p, hsa-miR-607, hsa-miR-301a-3p, hsa-miR-149-5p, hsa-miR-514a-3p, hsa-miR-1228-3p, hsa-miR-6804-3p, hsa-miR-651-3p, hsa-miR-4279,
hsa-miR-4500, hsa-miR-302c-3p, hsa-miR-126-3p, hsa-miR-4268, hsa-miR-5696, hsa-miR-6730-5p, hsa-miR-195-5p, hsa-miR-374c-5p, hsa-miR-4278, hsa-let-7c-5p, hsa-miR-3675-3p, hsa-miR-377-3p, hsa-miR-1827, hsa-miR-548ak, hsa-miR-1-3p, hsa-miR-6881-3p, hsa-miR-3681-5p, hsa-miR-595, hsa-miR-5703, hsa-miR-6807-5p, hsa-miR-128-3p, hsa-miR-103a-3p, hsa-miR-93-5p, hsa-miR-372-5p, hsa-miR-27a-3p,
hsa-miR-6805-5p, hsa-miR-185-5p, hsa-miR-6511a-5p, hsa-miR-375-3p, hsa-miR-16-5p, hsa-miR-6864-3p, hsa-miR-940, hsa-miR-4516, hsa-miR-6840-3p, hsa-miR-4506, hsa-miR-548b-5p, hsa-miR-203b-5p, hsa-miR-4306, hsa-miR-1293, hsa-miR-6755-5p, hsa-miR-5588-3p, hsa-miR-522-3p, hsa-miR-142-3p, hsa-miR-4264, hsa-miR-20b-3p, hsa-miR-4300, hsa-miR-5692c, hsa-miR-412-3p, hsa-miR-7159-5p, hsa-miR-4727-3p,
hsa-miR-190a-3p, hsa-miR-579-3p, hsa-miR-451a, hsa-miR-4787-5p, hsa-miR-4769-5p, hsa-miR-3129-3p, hsa-miR-6789-3p, hsa-miR-1277-5p, hsa-miR-2467-3p, hsa-let-7g-5p, hsa-miR-183-5p, hsa-miR-520d-3p, hsa-miR-548bb-5p, hsa-miR-548i, hsa-miR-519c-3p, hsa-miR-4644, hsa-miR-6732-3p, hsa-miR-373-3p, hsa-miR-140-5p, hsa-let-7b-3p, hsa-miR-4467, hsa-miR-548ab, hsa-miR-4462, hsa-miR-6866-3p, hsa-miR-664b-3p,
hsa-miR-4483, hsa-miR-550a-5p, hsa-miR-891b, hsa-miR-922, hsa-miR-31-5p, hsa-miR-8081, hsa-miR-1207-5p, hsa-miR-363-5p, hsa-miR-1250-3p, hsa-miR-300, hsa-miR-4701-5p, hsa-miR-369-3p, hsa-miR-19a-3p, hsa-miR-149-3p, hsa-miR-5591-5p, hsa-miR-6873-3p, hsa-miR-665, hsa-miR-30a-3p, hsa-miR-3667-3p, hsa-miR-4796-3p, hsa-miR-221-5p, hsa-miR-302b-3p, hsa-miR-130b-3p, hsa-miR-323a-5p, hsa-miR-377-5p,
hsa-miR-548as-3p, hsa-miR-20a-5p, hsa-miR-455-3p, hsa-miR-656-3p, hsa-miR-1252-5p, hsa-miR-106b-5p, hsa-miR-4529-5p, hsa-miR-6809-3p, hsa-miR-411-3p, hsa-miR-519b-3p, hsa-miR-4433a-5p, hsa-miR-208b-5p, hsa-miR-6836-5p, hsa-miR-148b-3p, hsa-miR-548j-5p, hsa-miR-580-5p, hsa-miR-374b-5p, hsa-miR-6780a-3p, hsa-miR-548ah-5p, hsa-let-7f-5p, hsa-miR-23a-3p, hsa-miR-6827-5p, hsa-miR-6760-5p, hsa-miR-3176, hsa-miR-1238-3p,
hsa-miR-3138, hsa-miR-495-3p, hsa-miR-7-1-3p, hsa-miR-487b-5p, hsa-miR-6756-5p, hsa-miR-3937, hsa-miR-520c-3p, hsa-miR-1234-3p, hsa-miR-6730-3p, hsa-miR-10b-5p, hsa-miR-4691-5p, hsa-let-7a-3p, hsa-miR-4704-3p, hsa-miR-548as-5p, hsa-miR-5692b, hsa-miR-548x-5p, hsa-miR-3606-3p, hsa-miR-6499-3p, hsa-miR-5692a, hsa-miR-6838-3p, hsa-miR-6785-5p, hsa-miR-3658, hsa-miR-6806-5p, hsa-miR-4695-5p, hsa-miR-145-5p,
hsa-miR-196a-5p, hsa-miR-32-3p, hsa-miR-550a-3-5p, hsa-miR-204-5p, hsa-miR-106a-5p, hsa-miR-8065, hsa-miR-8084, hsa-miR-615-3p, hsa-miR-127-5p, hsa-miR-5192, hsa-miR-548f-5p, hsa-miR-600, hsa-miR-6507-3p, hsa-miR-3612, hsa-miR-3609, hsa-miR-7107-5p, hsa-miR-8060, hsa-miR-202-3p, hsa-miR-6856-5p, hsa-miR-92a-2-5p, hsa-miR-205-3p, hsa-miR-376c-3p, hsa-miR-485-5p, hsa-miR-4738-3p, hsa-miR-302d-3p,
hsa-miR-1909-3p, hsa-miR-574-5p, hsa-miR-548y, hsa-miR-6791-5p, hsa-miR-7852-3p, hsa-miR-548c-5p, hsa-miR-548d-5p, hsa-miR-216a-3p, hsa-miR-5011-5p, hsa-miR-203a-3p, hsa-miR-628-3p, hsa-miR-200b-3p, hsa-miR-8055, hsa-miR-4753-3p, hsa-miR-6758-3p, hsa-miR-374a-5p, hsa-miR-148a-3p, hsa-miR-550b-2-5p, hsa-miR-379-3p, hsa-miR-4291, hsa-miR-6132, hsa-miR-545-3p, hsa-miR-6085, hsa-miR-215-5p, hsa-miR-29b-3p,
hsa-miR-6833-3p, hsa-miR-520b-3p, hsa-miR-5092, hsa-miR-1305, hsa-miR-4735-5p, hsa-miR-484, hsa-miR-548az-5p, hsa-miR-101-3p, hsa-miR-1252-3p, hsa-miR-1910-5p, hsa-miR-548c-3p, hsa-let-7a-5p, hsa-miR-4460, hsa-miR-4502, hsa-miR-873-3p, hsa-miR-4712-5p, hsa-miR-1537-3p, hsa-miR-7705, hsa-miR-548w, hsa-miR-27b-3p, hsa-miR-5571-5p, hsa-miR-765, hsa-miR-548aw, hsa-miR-8064, hsa-miR-5585-3p,
hsa-miR-548ad-5p, hsa-miR-6826-5p, hsa-miR-95-5p, hsa-miR-5700, hsa-miR-4433a-3p, hsa-miR-559, hsa-miR-6825-5p, hsa-miR-1251-5p, hsa-miR-548g-5p, hsa-miR-6849-5p, hsa-miR-3151-5p, hsa-miR-1271-3p, hsa-miR-221-3p, hsa-miR-3681-3p, hsa-miR-5094, hsa-miR-4797-3p, hsa-miR-6820-5p, hsa-miR-513a-3p, hsa-miR-519a-3p, hsa-miR-335-5p, hsa-miR-1910-3p, hsa-miR-105-5p, hsa-miR-2113, hsa-miR-8061, hsa-miR-650,
hsa-miR-6869-5p, hsa-miR-920, hsa-miR-3529-3p, hsa-miR-324-5p, hsa-let-7f-1-3p, hsa-miR-3672, hsa-miR-548s, hsa-miR-3065-5p, hsa-miR-4639-5p, hsa-miR-302a-3p, hsa-miR-29c-3p, hsa-miR-548au-5p, hsa-miR-548m, hsa-miR-3914, hsa-miR-7-2-3p, hsa-miR-7856-5p, hsa-miR-4768-3p, hsa-miR-21-5p, hsa-miR-3190-5p, hsa-miR-6793-3p, hsa-miR-4435, hsa-miR-5583-5p, hsa-miR-486-3p, hsa-miR-4468, hsa-miR-520e-3p,
hsa-miR-548ap-5p, hsa-miR-26a-5p, hsa-miR-188-5p, hsa-miR-6736-3p, hsa-miR-335-3p, hsa-miR-548ap-3p, hsa-miR-454-3p, hsa-miR-5582-3p, hsa-miR-7154-5p, hsa-miR-4453, hsa-miR-6718-5p, hsa-miR-216b-5p, hsa-miR-5583-3p, hsa-miR-514b-3p, hsa-miR-548t-5p, hsa-let-7b-5p, hsa-miR-8063, hsa-miR-934, hsa-miR-3618, hsa-miR-513c-3p, hsa-miR-655-3p, hsa-miR-4270, hsa-miR-3922-3p, hsa-miR-527, hsa-miR-518a-5p,
hsa-miR-4295, hsa-miR-487a-5p, hsa-miR-4434, hsa-miR-548am-5p, hsa-miR-4670-3p, hsa-miR-935, hsa-miR-154-5p, hsa-miR-4292, hsa-miR-548ae-5p, hsa-miR-770-5p, hsa-miR-6844, hsa-miR-2114-5p, hsa-miR-6770-3p, hsa-miR-497-5p, hsa-miR-6721-5p, hsa-miR-4654, hsa-miR-200c-3p, hsa-miR-3180-5p, hsa-miR-6792-3p, hsa-miR-153-5p, hsa-miR-3620-3p, hsa-miR-4763-3p, hsa-miR-4698, hsa-miR-32-5p, hsa-miR-520h,
hsa-miR-20b-5p, hsa-let-7e-5p, hsa-miR-24-3p, hsa-miR-6749-3p, hsa-miR-4693-3p, hsa-miR-588, hsa-miR-3124-3p, hsa-miR-548t-3p, hsa-miR-3666, hsa-miR-6777-3p, hsa-miR-526b-5p, hsa-miR-329-3p, hsa-miR-194-5p, hsa-miR-6867-5p, hsa-miR-17-5p, hsa-miR-4458, hsa-miR-7109-3p, hsa-miR-548a-5p, hsa-miR-212-3p, hsa-miR-6726-5p, hsa-miR-423-5p, hsa-miR-515-5p, hsa-miR-5190, hsa-miR-7111-3p, hsa-miR-7158-5p,
hsa-miR-3192-5p, hsa-miR-3147, hsa-miR-19b-3p, hsa-miR-6813-5p, hsa-miR-3187-3p, hsa-miR-5688, hsa-miR-224-3p, hsa-miR-372-3p, hsa-miR-2277-3p, hsa-miR-3611, hsa-miR-6124, hsa-miR-548o-5p, hsa-miR-26b-5p, hsa-miR-6086, hsa-miR-199a-5p, hsa-miR-6770-5p, hsa-miR-15b-5p, hsa-miR-3662, hsa-miR-424-5p

microRNA set: Wnt receptor activity (GO:0042813)
